Organism: Homo sapiens
Source: Harmonizome dataset GO Biological Process Annotations 2015
Set type: biological process

Genes (1619):
KCNA5, SNRPF, SMAD1, CELF1, GABARAPL1, BBS9, LIMD1, LRP4, TINF2, ACTN3, RAB38, HMGCR, HORMAD1, RCC2, NACC1, KCNRG, HELLS, CNTROB, C1QTNF7, UVRAG, CENPC, CAMK2G, DZIP1, TGM3, MAGI1,
KCNG4, TSPYL2, FABP9, GJA8, ACTN4, CPSF6, MMS19, CETN2, TUBB2B, BIN3, MNAT1, CAND2, FANCA, PRKCZ, PDE4DIP, BAIAP2, SH2B1, RAC1, TUBA1A, CPT1A, SHMT2, VAMP3, DHRS4, CENPN, SEC23IP,
CD74, UBXN2A, SART1, NRXN1, VCL, TNFSF11, TMOD1, RAB14, VMP1, CDA, ATG13, KIAA0586, ATP6V1D, GJB2, CADPS2, CRYZ, KIF3A, NEFH, MYLK3, C1QTNF2, ACTN1, ATG16L2, MAP2K1, TUBB, PIP5K1A,
GLUL, UNC13B, CCT2, TBC1D20, EIF3G, PFKM, TMEM67, ODAD1, CDC45, PFDN6, TEX11, TSPY8, TTLL1, COL1A1, TUBB8, NHERF1, BIN2, THY1, SQSTM1, ATG2B, FERMT2, ATG4B, HSPA4, TMOD3, NAPG,
RBBP4, DDX1, NECTIN4, PARVB, CHP1, SNAP29, TOR1B, TTC19, ALDOC, PRNP, PRKN, MLKL, ATG3, LMOD3, TP73, MYLK, NECTIN3, CCL5, DRC1, LOX, LLGL1, SPATA13, GJC1, AHNAK, SEC16A,
DDX6, NEK6, ADIPOQ, COL16A1, TICRR, PAFAH1B1, NSUN4, MAPK8IP2, PAWR, PALS1, MPV17L2, PANX1, TNS1, PLA2G3, CAV3, MYO7A, BRAF, BIRC2, CLNS1A, MDM4, PCBD1, NDUFAF1, PCDHB2, AJUBA, NUP107,
TUBA1B, LDB1, TRPV5, RHOD, RIPK3, SYCP1, WASF1, CAV1, SHQ1, NCBP1, DACH1, RC3H1, PDE4D, ZFYVE9, ASF1B, NEK1, C1QBP, STXBP3, NCOR1, CCDC88C, TTYH1, ATL1, C1QL2, CDK1, KCTD17,
KIF27, TCIRG1, AGO4, FUZ, F11R, FOXJ1, WIPF1, AIF1, RFX4, KCNS1, ZNHIT6, RCC1, RHOC, CEP63, ABL2, CRTC1, MAP1LC3C, WRAP53, FMOD, DICER1, SEC23A, SHROOM1, PPID, BRK1, SAR1B,
HAUS4, STRA13, DAXX, MID1IP1, UBE2S, DBNL, MYH10, EIF3C, SH3GLB1, WAS, RAB11A, CDK5, CIAO2B, FCHO1, GOLPH3, KCTD19, TLN2, BIN1, CIRBP, PKD2L1, CLDN19, HSP90B1, TCAP, WDR45B, KCTD6,
GAS6, REPS2, SMAD7, PRMT5, VIL1, COA1, NAP1L3, SEPTIN2, CAND1, CALR, DNM1L, AGFG1, SCUBE3, NUP93, GEMIN7, ISCA2, MT-CO3, LCN2, IQCB1, HDAC7, SF1, PSMG2, EIF3J, TRPM8, APOB,
ADAR, GPM6B, H1-4, CDH2, CD2AP, CIAO3, CPEB1, CILK1, COX19, RACGAP1, PCDHB16, PML, BRIX1, UBE2B, CENPQ, CALY, HAUS2, TSC2, FLNA, NLGN4X, PTPRO, STK25, CDH6, PIK3C3, EVL,
MIS18BP1, WDR45, NUBP2, EMP1, ONECUT2, PDGFRB, INO80, TFAM, IBA57, C1QTNF3, WDR77, YWHAB, OTX2, GRHL2, CENPP, TTC8, RBMX, PCDHB3, CEP20, ALAD, ESPN, TUBAL3, RPA1, NFS1, MATN1,
NUP153, H1-3, TAPBP, CCDC40, SNRPB, EIF2D, KLHL12, MAGI2, NRXN2, NDUFAF3, CALHM1, IFT81, TCTN2, SF3B3, ATG4A, NEK7, MACROH2A1, CADM3, CAB39, INTU, GCFC2, IFT54, LUC7L2, PCDHB10, EPS15,
ITGB4, IRAK1, TUBB3, SYT1, RRM2, CADM2, CEP135, TAOK2, SART3, VCPIP1, DYNC1H1, SPTBN1, CLDN18, PRLR, HAUS1, PCM1, GTF2H5, NUBPL, SF3A3, DGAT1, VCP, MYO1A, HAPLN2, PSIP1, ATG9B,
RIPK1, KCTD5, SNRPD2, DLG1, EHD4, CDH24, SLC9A1, CLDN12, PNPT1, CCP110, BCL10, WASL, UXS1, TSPAN4, ACAD9, KCTD3, MPP7, NLGN3, PSMD5, TSPYL5, OCRL, PARVA, SLC34A1, MDN1, NLGN2,
PRPF3, MARVELD3, KCNA6, CHRNB3, WIPI1, PREB, PMP22, BAX, DDX23, PANX2, SPOCK2, RAB17, PILRB, SCAF11, PARD6B, GLRB, WBP2NL, DARS1, STOML2, LIMS1, TRIM22, AFDN, ZW10, ASPM, SYNJ1,
NUP98, KNL1, MIS12, KCTD1, RAF1, EMP2, REC8, MAP1LC3B2, ANG, HLA-DRB1, ATG14, VAMP7, GJA10, KIF23, NME5, SNAP47, SCARA5, UBE2C, PARD3, EIF2AK3, CEP152, KCNC1, EIF6, PFKL, SRSF12,
M1AP, RFTN1, SRPX, TRIP13, COX11, SNRPD3, H3-4, LONP1, MYH11, CYLD, ANGPT1, IFT56, SBF2, SSBP3, KAT6A, RBBP7, APOA5, NAIP, SMARCA5, CORO1A, NACC2, STX4, SMAD2, FANCC, H1-8,
NLGN4Y, SNRPE, FKBP4, KRT14, AP2S1, HGSNAT, TSPY2, CELSR3, KCTD11, WDPCP, PCDHB13, GAS7, RAPGEF6, LPAR1, EZR, RYR3, SEC13, TYSND1, PTK2, GSN, SMARCAD1, SRC, NPM1, SRSF10, PHAX,
HP1BP3, CDH7, SEC24D, MALT1, TBCA, NIFK, GTF2A2, VAMP4, KCNH7, WASF2, HMGA2, STOM, RSPH4A, USP4, SRSF9, IGHMBP2, KCNA4, CRNKL1, KCND2, TNFRSF1A, LNX1, SDCBP, FGA, PXN, MITF,
BAG4, CCT8, TRIM34, HMGB2, SPAG1, GJA1, KCNV1, MAP10, ABLIM1, WIPI2, PDCL, MLC1, ITGB1, RAP2A, SLC6A4, FGD2, KCNJ10, B9D2, SHPRH, MLH1, LIMS2, KNTC1, ATG9A, MCU, TRIM37,
AXIN1, ITGB3BP, DIAPH2, CTTN, TUBGCP4, AQP11, STK36, H2BC11, P2RX1, PCDHB14, RAP1A, MAP7D3, FGD5, ATXN2, CCNB1IP1, TRADD, DTHD1, GABARAP, TUBB6, PCDHB11, FGD4, MDM2, KCTD2, GRHPR, MSH5,
SFTPC, TESPA1, COLEC12, RPSA, PVR, GPX3, WASF3, KCNF1, KCTD18, SNX10, S1PR1, RAB8A, P2RX4, SEC24C, ZPBP, RSPH9, EIF3H, GMNN, RAC2, RPA2, IFT46, MEF2A, RAC3, FLNC, PKP4,
HSPD1, ADD2, AURKB, ATP6V0D1, RIMS1, PSMD11, CHD4, CEP126, ALDOA, TBPL1, ATP5IF1, RAMP2, PEX11B, ERAL1, RAB1A, H2BC13, CFAP74, TBCD, KCTD16, PATL1, TMEM231, ARHGEF10, CDH5, CENPE, VCX,
STARD9, SH3PXD2B, KCNA7, NCKAP1, HSCB, RPS6, TNXB, CDH12, SRGAP2, CENPF, VMA21, PDGFB, PPP1R9B, VAV2, CENPH, SF3A2, TIMM21, STX7, SNAP23, DZIP1L, NCBP2, NLRP5, SPTBN2, BBS1, ZNF703,
WDR35, COL17A1, FARP1, B9D1, HMGCL, RUVBL1, NLRC4, CENPL, UPK1A, AHI1, AURKA, AASS, CLINT1, SHANK3, ITPR3, KMT2A, ULK1, PTPRK, DNAAF2, STX2, EMP3, WEE2, DCTPP1, EHD1, PLXND1,
ZRSR2, ABCA1, NUPR1, H1-1, SHMT1, RP1, SCO2, SCO1, ANK3, PRKAA1, RAB32, GJA4, FADD, H2AB1, NUP85, ACTN2, BBOF1, CGN, PRKAB1, ARFIP2, PTK2B, BECN1, ZNF148, MACROH2A2, SLC6A1,
CUTC, PLOD3, ABL1, DDX3X, KCNA10, BCS1L, JAK2, ACTB, UBD, H1-5, RPS15, FGD1, IFT70B, CDH1, CLSTN3, TMEM107, PPARGC1A, NOD2, CNTNAP1, NHERF2, PACSIN2, PACS2, SFSWAP, NDUFAF6, OXA1L,
TMED2, S100A10, CASQ2, FGD6, NAP1L5, TNFAIP3, EGF, CAV2, ISCU, ZMYND10, OPHN1, DRD2, HPRT1, APBA1, KCTD15, SNRPC, NAA60, FAM161A, CEP164, KCNS3, TRIM6, STK26, FBLN5, SLC1A1, RPGR,
SYCE1L, USP39, CACNA1A, TLN1, CEP250, NRG3, OIP5, MTSS2, LAMC2, CABIN1, KIF11, RAPGEF2, HACL1, COX14, CENPT, SRSF1, ISCA1, DPYSL3, PKP1, RBM5, NUBP1, CD151, CHRNA2, CAPN3, KCNG3,
HAS3, TJP1, H2BC17, PHACTR1, SMAD4, TAF7L, ACTR2, NDUFS7, TUBB2A, CLDN15, IFT74, KCTD21, TXNL4B, NSG2, SPP2, STRAP, YTHDC1, ROCK1, DENR, DMD, TSGA10, KCTD9, KCTD10, ARL13B, CEP290,
RXRG, KCNAB2, PUM2, TRIM4, RAP1B, IFT70A, ME1, DNAAF6, TTC17, MYBL2, GREM1, HYDIN, FN1, DIAPH1, CASQ1, CDH9, CENPU, CHRNA3, KCTD12, PPP5C, TUBGCP2, EHD3, MYL2, ACADS, TPR,
KLF5, TWNK, UGT8, GEMIN4, BBS10, GFPT1, SYCE2, FECH, TOR2A, TMED10, AGO3, NRCAM, CCDC28B, SRGAP2C, SSX2IP, AQP4, LAMB3, VWF, DNAAF4, CTNNA1, KCTD4, MAP1LC3B, HLA-DMB, IFT38, PRPF19,
SPIRE2, NCK2, CARD10, RAD21L1, CUL3, SORBS1, NCK1, ATG4C, DLG5, KCNG1, PTPRD, PCBD2, ZYX, H2BC3, CHMP2A, ATP6V0A1, FSCN2, PICALM, DNAAF19, SLC22A1, PANX3, SOAT2, ARHGEF6, ARHGAP6, ATL2,
SPMIP6, YWHAZ, CLGN, TRIM27, KCNJ12, SURF1, SCLT1, CHCHD5, LIMA1, SEPTIN11, SDHAF1, APP, WNT3A, NDUFS8, IFT57, IHH, SYCE3, CHMP4B, ACD, PKHD1, ATPAF2, APC, SEPTIN9, LZTS2, DPAGT1,
HAUS3, DECR1, NUP205, LIM2, TAF7, CHRNB2, ASF1A, GOPC, ATG16L1, SLC22A6, PKP3, NDC1, RAB13, EIF3M, H1-10, TTN, SKI, TMEM33, FSCN1, SRF, H2BW1, BID, RPS14, TUBD1, PSEN1,
EIF3A, ARL6, SLC7A9, PPP2CA, PEX14, KIFAP3, POC1B, HDAC6, BIRC5, KCNJ2, GEMIN5, OOEP, FBLIM1, NEURL1, KCNA2, RRP7A, BLM, ZPBP2, TRAPPC8, ACVRL1, EMC6, APOC1, CDH18, GRB7, SPAG9,
CCDC88A, BCL2, ACADL, KIF24, HES5, DLC1, ILK, CRTC3, ELOB, CTH, NAP1L2, ADSL, HIRA, PKP2, SHARPIN, TMEM70, RNF212, TRIM21, SNRNP200, PPIH, BBS7, NUFIP1, PPAT, BAZ2A, TGS1,
SH3BGR, TSPYL1, SHKBP1, OAT, GEMIN8, FHOD3, SYDE1, EPS8, ALDH5A1, CLDN22, BRD2, SASS6, NOL3, TAF1B, ATG12, ITGA6, GEMIN2, MAP4K4, KCNC4, SPAST, DCXR, ELP1, PDGFRA, NRXN3, APOA2,
ATRX, KCNC3, RAD52, PDCD10, CAPZA1, CSNK1D, POMP, DNER, TMEM138, ABCA7, SNUPN, POGZ, INPP5K, SOX9, POU4F1, OLFM1, DLG4, CD3E, CORO1B, TRIP6, SMAD3, HFE, KIF4A, SLC7A7, CCL21,
CDH8, DNM3, SHANK1, ACACB, CARMIL1, CLDN23, PLK4, ANLN, H2BC21, SNAP91, KCTD8, SRP54, TEX15, MSRB2, KCNC2, MED24, PLAGL2, HMOX1, PARD6G, TMOD4, PDSS1, PAF1, APOC3, LUC7L3, NOD1,
FBXO5, P3H4, SRSF5, TRPV4, ONECUT1, ARHGEF7, MIS18A, CHEK2, DMTN, H1-2, CAPZA2, SPEF2, GJB1, CEP41, CHAF1A, ALDOB, SEC31A, NSFL1C, WNT11, OBSL1, FGD3, NASP, CLP1, MCIDAS, CLDN9,
ATXN2L, PTBP2, IPO4, RB1CC1, SPAG16, PDGFA, ATG101, PTEN, TRIM28, CTNND1, MZB1, FAS, MYO1B, ATG5, MYO6, DRD1, CPAP, FBP1, PRKAG1, ANK2, IL1RAPL1, MINK1, KIF2A, HAUS6, SEC16B,
MAP9, CENPA, PDXP, FNBP1L, SBDS, THSD4, MCTS1, SEC24B, PDGFC, ITGB1BP1, RPGRIP1L, CHMP4A, ANGPT4, DYNC2H1, CDH4, CYFIP1, TMF1, GJA5, SOD2, KCNB2, KIF13A, EPB41L3, H1-0, SRR, RANBP9,
CLDN17, QPRT, CENPW, ANXA2, TPGS1, AURKC, RSF1, SNRPG, SPTBN5, VASP, KCND1, PRPF6, TAF1, TPPP, SPIRE1, UBN1, PREX1, CTCF, SNX9, FXYD5, PCDHB4, ATPAF1, ATP6V0A4, GJD3, FGF13,
MFAP4, EXOC8, MARVELD2, SNX2, RPF2, DAB2, H2BW2, H2BC18, TGFBR3, PROX1, ITGB3, LUC7L, CDKN2A, PIK3C2A, PSMG1, CASP8, BIRC3, IFT172, NDUFAF5, FRMPD2, TNIK, DGKD, PLEC, FGB, CFAP263,
IFT122, TUBE1, LAMC1, AGO1, MSH4, LIN7A, ATG2A, LPXN, TESK1, DYNC2LI1, XIAP, SHANK2, HRAS, ARHGEF26, LMOD2, PKN2, H2BC14, PIAS1, AR, CLPP, RIC3, JHY, ANGPTL4, KIT, MSRB1,
HIP1, RPS19, SRSF6, NEFM, SRPK2, TMEM237, CTNNB1, CFLAR, CRYAB, CSNK2B, USP16, OTC, CAPG, PDPK1, DPYS, ARL2, APOM, CC2D2A, SETX, CIAO2A, RRM1, PCNT, PPP2R1A, CEP83, TESK2,
TSR1, KCNV2, MAF1, ADRB2, ACTG1, DEUP1, CIAO1, FBXO45, CD40, EPRS1, BIRC7, MLH3, CENPV, LAMA3, FERMT3, CCT6B, E2F4, MED31, TRAF1, HSF4, TP53INP2, EIF3CL, MUC20, KIF3B, TMEM216,
HAS1, CRTC2, MYOZ1, HJURP, KIFC1, APCS, SF3A1, GABARAPL2, TSPY4, LCP1, MTMR2, TGM2, IFT88, GNPAT, DDX39B, CEP89, IFT80, NAP1L1, CEP57, CELF4, CCNO, PARD6A, CRP, CLDN20, JUP,
KCNS2, ARRB1, RPA3, HAUS8, COL6A2, NEFL, IGF1R, COA3, H2BC1, NIP7, PCDHB9, PSMD10, H2BC5, CENPI, VANGL2, KIF4B, NAXE, FGG, CDH13, TGFB1, PCDHB6, CD3G, VAMP8, CENPO, ANXA6,
NDOR1, TMEM17, CD34, GCH1, EID2, DHPS, VWA2, CDH17, RSPH1, ACSL3, ALOX5AP, FKBP1A, STRN, DDX20, FARP2, SAMHD1, GRIN1, PCDHB5, IDE, BAD, NSG1, SLC25A33, NAP1L4, CCDC39, ZBTB1,
ADD1, TNRC18, CPSF7, ITGA5, KLHL41, KAT6B, PRKCI, ITGB5, CPLANE2, INSR, SPACA1, FGFRL1, CEP162, TUBB1, GNMT, LSM14A, SNAP25, HEY2, AMFR, HLA-DRA, KCND3, TSC1, NEDD9, EIF3L, BBS12,
NKX2-5, USH1C, MTSS1, AKR1C1, C1QTNF1, IFT140, RAB8B, CDC42, PRF1, SPMAP2, ATL3, MBD2, KCNA3, GLS, PRPF31, HAUS7, CFAP46, BAHD1, TTLL3, NDUFAF7, TARBP2, AGO2, H2BC12, TP53INP1, MAX,
MECP2, CDH15, WDCP, RFX3, SEC24A, MGST1, SMNDC1, NPM2, ACOT13, MICALL2, PIP5K1C, TEKT2, TUBA4A, P2RX7, KCNQ5, RAP2C, HBB, CDH11, VAMP1, LMOD1, CDH10, IL1RAP, TNFRSF9, ACTC1, HAUS5,
RBMXL1, ABLIM3, HSP90AA1, MCM2, KCTD14, KCTD20, WHAMM, SLU7, CHAF1B, STAG3, NDUFS5, PRND, CBR4, KRT5, POLR1E, EIF3B, NEK2, SETSIP, UQCC2, CDH3, PLN, NOC2L, HEG1, RAP2B, C1QTNF6,
BIRC8, FCHO2, ULK2, TFAP4, EFL1, PDSS2, COX15, POT1, COG4, LGI1, THG1L, PIH1D1, TUBB4A, CIAPIN1, CENPK, FBF1, H2AX, VAV3, KCTD13, DNAAF3, TNFAIP1, SHROOM2, DGKH, RDX, ULK3,
KPNA3, TEK, GTPBP8, CCNB1, TCF4, GEMIN6, BAG6, CAT, TRAF6, COBL, CSRP3, TMOD2, MAP1LC3A, SYCP2, VAMP2, SKAP2, CLU, HBE1, SPICE1, MYH6, ARG1, CADM1, EIF3I, KCNG2, ANP32B,
TTBK2, STK11, TUBB4B, WIZ, H2BC15, CYBA, TRIM72, ODAD2, CNOT7, OGFOD1, COL1A2, PATJ, TK1, NBR1, MICU1, TP53, ACAT1, ADRM1, BBS5, RSU1, SLC7A6, DNAI2, TUBA1C, NFASC, CLDN14,
KCTD7, CELSR2, FMN2, PRKCA, PADI4, NFU1, PALS2, APOA1, IFT25, H1-6, H2BC26, TXNDC8, DNAAF1, MFF, RPS17, NDUFS4, MBNL1, EIF3K, P2RX2, RAMAC, LPAR3, SET, GPM6A, TCP1, POLQ,
ECT2, MKS1, TP63, BBS2, OFD1, TSPYL4, BICD1, EIF3F, KCNA1, C2CD3, RAD51, RAP1GDS1, UBXN2B, INPPL1, TRMT61B, SEPTIN7, HAT1, SOX12, P2RX6, CD9, SLC2A1, MIF, SCUBE1, ACACA, CNGB1,
SLITRK6, DNAAF5, FXN, ACHE, PRPF8, FIS1, UQCC1, EIF3E, NECTIN2, DSG1, SNRPD1, ST13, HDAC3, MYBPC3, WDR19, APOE, CDAN1, CRB3, MTDH, NLGN1, RAB23, LNX2, SOAT1, BBIP1, TXNL4A,
ATF1, DNAAF11, GPAA1, RPF1, TTLL5, AHCTF1, LAMA5, IMPDH2, BMS1, MKKS, CCDC78, P2RX3, SIRT2, TAFAZZIN, AARS2, CADPS, RXRA, NLRP3, RHOA, NDUFAF4, HES1, TRAF2, POLR2D, PRMT7, EIF3D,
TOR1A, GCHFR, ASIC1, TUBA3E, FLCN, CATIP, CAMK2D, HAS2, SYCE1, EIF2A, NCKAP1L, BBS4, COL6A1, TSPYL6, KCNB1, TEX12, COX10, IFT20, ATG4D, HMGA1, MTERF4, CENPM, TNKS, CREBBP, RPL38,
ATP6V0A2, ATP7A, TAF10, NOCT, OLFM4, HAO2, H2BC9, NUDT21, IL2RB, NECTIN1, NRG1, GRB2, CD2BP2, OCLN, COX18, CCT3, AK7, SMYD3, PSMD9

Set: cellular component assembly
The aggregation, arrangement and bonding together of a cellular component. (Gene Ontology, GO_0022607)
Link: http://amigo.geneontology.org/amigo/term/GO:0022607
